# MLLT1

Organism: Homo sapiens
Source: miEAA, miRTarBase mature

microRNAs (167):
hsa-miR-4303, hsa-miR-4693-3p, hsa-miR-1207-5p, hsa-miR-3943, hsa-miR-20b-5p, hsa-miR-506-3p, hsa-miR-519c-3p, hsa-miR-483-5p, hsa-miR-1225-3p, hsa-miR-1273h-5p, hsa-miR-3194-5p, hsa-miR-1266-5p, hsa-miR-8085, hsa-miR-4763-3p, hsa-miR-7845-5p, hsa-miR-6747-5p, hsa-miR-3616-3p, hsa-miR-449a, hsa-miR-92a-2-5p, hsa-miR-17-5p, hsa-miR-106a-5p, hsa-miR-505-5p, hsa-miR-6737-5p, hsa-miR-5582-3p, hsa-miR-4700-5p,
hsa-miR-4481, hsa-miR-4706, hsa-miR-6767-5p, hsa-miR-519b-3p, hsa-miR-342-5p, hsa-miR-3918, hsa-miR-449b-5p, hsa-miR-6797-5p, hsa-miR-3691-3p, hsa-miR-3166, hsa-miR-661, hsa-miR-6879-5p, hsa-miR-4450, hsa-miR-8485, hsa-miR-4767, hsa-miR-3126-5p, hsa-miR-519d-3p, hsa-miR-526b-3p, hsa-miR-4270, hsa-miR-6766-5p, hsa-miR-124-3p, hsa-miR-6875-5p, hsa-miR-7154-3p, hsa-miR-149-3p, hsa-miR-4441,
hsa-miR-7974, hsa-miR-646, hsa-miR-4518, hsa-miR-548e-3p, hsa-miR-6895-5p, hsa-miR-449c-5p, hsa-miR-6756-5p, hsa-miR-4463, hsa-miR-8082, hsa-miR-6730-5p, hsa-miR-1207-3p, hsa-miR-106b-5p, hsa-miR-6721-5p, hsa-miR-7106-5p, hsa-miR-4651, hsa-miR-6780a-5p, hsa-miR-3714, hsa-miR-4664-5p, hsa-miR-6836-5p, hsa-miR-3944-5p, hsa-miR-6785-5p, hsa-miR-940, hsa-miR-34a-5p, hsa-miR-6799-5p, hsa-miR-4667-5p,
hsa-miR-6882-3p, hsa-miR-34b-5p, hsa-miR-3940-3p, hsa-miR-7843-5p, hsa-miR-4731-5p, hsa-miR-30c-1-3p, hsa-miR-5189-3p, hsa-miR-4779, hsa-miR-484, hsa-miR-548a-3p, hsa-miR-6889-5p, hsa-miR-7159-3p, hsa-miR-6812-5p, hsa-miR-181d-3p, hsa-miR-205-3p, hsa-miR-211-3p, hsa-miR-4675, hsa-miR-8083, hsa-miR-4756-5p, hsa-miR-3175, hsa-miR-548f-3p, hsa-miR-30c-2-3p, hsa-miR-6768-5p, hsa-miR-6788-5p, hsa-miR-7112-5p,
hsa-miR-147b-3p, hsa-miR-4749-5p, hsa-miR-8089, hsa-miR-3689a-3p, hsa-let-7b-5p, hsa-miR-6132, hsa-miR-4726-5p, hsa-miR-3910, hsa-miR-1233-5p, hsa-miR-6883-5p, hsa-miR-4512, hsa-miR-34c-5p, hsa-miR-4781-5p, hsa-miR-4514, hsa-miR-5681a, hsa-miR-93-5p, hsa-miR-4640-5p, hsa-miR-3163, hsa-miR-519a-3p, hsa-miR-6887-5p, hsa-miR-6857-5p, hsa-miR-3192-5p, hsa-miR-4728-5p, hsa-miR-20a-5p, hsa-miR-7155-5p,
hsa-miR-4632-5p, hsa-miR-548ar-3p, hsa-miR-6779-5p, hsa-miR-6735-5p, hsa-miR-4739, hsa-miR-30b-3p, hsa-miR-488-3p, hsa-miR-2682-5p, hsa-miR-4482-3p, hsa-miR-6778-5p, hsa-miR-4734, hsa-miR-6731-5p, hsa-miR-5192, hsa-miR-5683, hsa-miR-6777-5p, hsa-miR-2278, hsa-miR-4741, hsa-miR-4534, hsa-miR-4649-3p, hsa-miR-1321, hsa-miR-4745-5p, hsa-miR-4436b-3p, hsa-miR-6746-5p, hsa-miR-16-5p, hsa-miR-6819-5p,
hsa-miR-6808-5p, hsa-miR-548az-3p, hsa-miR-4680-5p, hsa-miR-6878-5p, hsa-miR-1249-5p, hsa-miR-3689c, hsa-miR-6893-5p, hsa-miR-1237-3p, hsa-miR-608, hsa-miR-7162-3p, hsa-miR-6742-5p, hsa-miR-602, hsa-miR-512-3p, hsa-miR-3689b-3p, hsa-miR-4692, hsa-miR-6754-5p, hsa-miR-6746-3p
